Set: 500 genes up-regulated by SARS-CoV-2 in A549-ACE2 cells from GSE154613 berbamine
Species: Homo sapiens
Database: Enrichr library COVID-19 Related Gene Sets 2021
Study: GSE154613
Set type: gene sets from coronavirus studies: infection signatures, host interactors and screen hits
Resource: https://maayanlab.cloud/covid19/

Genes (463):
RBM8A, CNOT12, RPL19, RPH3AL, ERBB2, COL27A1, PLEKHG2, HK1, NDUFA3, CHMP2A, ICOSLG, SLC16A13, TRAF7, TRAF2, PPP1R18, BCORL1, ABCA7, SF3B2, DDX23, ARAP1, STX4, RPS27, TAB1, NFKBIE, KDM5C,
EEF1G, RPL18, CLSTN3, PKM, SMARCC2, JMJD4, TYMP, RPL27A, FGB, PHRF1, POR, NUDT22, SLCO2B1, B4GALT7, G6PD, ASL, UNC45A, FKBP2, OGDH, RHBDF2, DCTN1, DHX16, TOP1MT, ABL1, SYNPO,
HSD17B14, WDR81, RRBP1, MYO18A, PAM16, TRAPPC1, CXCL1, GRN, NOSIP, DNM2, MEIS3, FKBP8, RPL36, GRIPAP1, TP53I11, MAP4K2, FAM50A, FAM89B, MYH9, ABCD1, CLCN7, TMSB10, CCDC97, CTSD, CFDP1,
PTOV1, PQBP1, RNF40, RPL18A, IFITM10, ATN1, THEMIS2, RUVBL2, LDLR, PRDX5, ZC3H4, ITPKC, SLC25A6, SLC45A4, FDPS, CYB5A, IRF3, CSNK1E, RPL11, TMEM205, RPL41, PTGES, HCFC1R1, NSFL1C, PGD,
AP1B1, CCDC86, SMARCD3, PRPF40B, NOTCH3, ZMIZ1, CD2BP2, SLC16A3, ECE1, CYTH2, QSOX1, KDM6B, IL4R, ZSWIM4, WBP1, ARL6IP4, IFI27L2, FTL, ZNF358, DPP3, DDX54, VPS18, GBP2, SLC25A29, TBC1D17,
COL5A3, TKT, MEGF8, PLXNB1, DDR1, UBTF, ADM, EPHB2, LDB1, PLXNB2, PCSK9, KLC2, CTSB, DLL4, TGM2, PPP6R1, ADAP1, GRIN2D, SLC39A7, PELP1, ARFGAP1, IRAK1, NDUFA1, YLPM1, KIF3C,
ELF3, OSBPL5, GPC2, ST3GAL4, TFE3, PAF1, SLC4A2, APBB1, CACFD1, SNRNP35, POLR2J2, GAA, NUCB1, CREB3, CAPG, LTBR, EDF1, ITGA3, VASP, TICAM1, DRC10, PBXIP1, SETD1A, MYL6, SLC39A1,
USF1, AP3D1, PLOD1, BAG6, CTTN, ZFP36, SIRT6, CCL2, BCKDHA, PET100, SQSTM1, BCL3, MYO9B, SBNO2, PRPF31, UBXN6, TBC1D9B, ICAM5, TAP1, NUDT14, UBD, PLEKHM2, PSMB10, RPL12, G0S2,
AATF, ATOSB, NDUFA13, KRI1, GRAMD4, SNX33, SEMA4B, KIF1C, TJP3, SMOX, ASS1, LBP, PES1, SBF1, SDSL, SACK1G, MGAT5B, EPHX1, TNXB, ABCF1, TNFAIP2, SHC1, IK, WHR1, PTK2B,
ALDOA, MINK1, CHMP6, SRRT, RELB, CFAP184, AKR1C1, CALR, WNK2, ZC3H12A, SCRN2, MYH14, ACIN1, APOL2, ZC3H13, IGFBP4, ABCA3, PPFIA3, SLC43A2, PNKD, NPHS1, RILPL1, POLD4, SUPT6H, MVP,
SART1, RHOBTB2, PNKP, GSDMD, C1QTNF1, PSME2, LSS, RIC8A, CCDC9, NMRAL1, C1R, GGT1, ACTN4, PELI3, OSGIN1, RPS25, FZR1, ZRSR2, RPS28, CD68, FMNL1, ARHGEF40, PRPF6, ASAP3, EHBP1L1,
TIMM13, BCL2A1, XYLT2, CERCAM, PPM1G, AMBRA1, CABIN1, HLA-E, STK25, IL4I1, DHX38, RHOC, CLIP2, SSRP1, LAMB3, DDAH2, IMP4, PTMS, CLASRP, CYP2S1, TPM2, EEF2, ZC3H18, CEP250, ROBO3,
CHD3, MED11, NR4A1, CLSTN1, TCEAL3, GRAMD1A, EIF3G, LCN2, RPS11, XRCC1, KIRREL2, FOXP4, COL4A2, MEA1, UBXN1, SRC, CCDC106, ARHGEF10L, HRAS, ZNF710, CHGB, F12, PLXND1, ETFB, PTPN6,
SIL1, HSPA1A, VTN, RND1, COL7A1, FSTL3, IFITM3, FADS2, ATG2A, CCDC88B, STRN4, FTSJ3, PSMC4, MAP3K6, IKBKG, NUDC, POLR2L, P4HB, PUF60, SDF4, SFN, KCNN4, PFKP, ABTB1, SWI5,
RHCG, UBE2O, DNM1, HMOX1, TSC2, PRKCSH, EIF4E2, KRT8, SOCS3, MAN1B1, MAN2B1, EEF1D, RAB13, DBNL, KIFC3, PSME1, PLIN3, CXCL3, SPTBN2, AIP, FLOT1, OS9, GNPTG, TOM1, TUBGCP6,
TMEM132A, RHOV, MYL6B, SEZ6L2, ERP29, TCEAL4, CCS, DDRGK1, TNIP1, TMA7, PPP1CA, DHX37, CAPN1, PRRC2A, ADAMTS15, BCL9L, NNMT, NDUFB8, MAD1L1, SNAPC4, LGALS3BP, NFKB2, RPL35, COL5A1, PLXNB3,
UBL5, JUP, DDX27, ANKZF1, TP53I3, CDC37, MARCKSL1, LTBP2, WDR46, SCYL1, PRRX2, RPS3, SNAI1, VAT1, TBC1D10A, CLIC1, IQSEC2, CD99L2, SYP, SH3TC1, MRPL24, CD37, PPP1R15A, ECH1, KRT18,
PRRT2, TLE2, DDX41, PDAP1, BLVRB, FTH1, AGTRAP, PDIA4, FARSA, DHX30, POLR2F, ATF6B, LYNX1, ZC3H7B, PFKL, MGAT4B, NYAP1, FLII, TYK2, ATP13A1, NUMA1, SND1, RPL17, GPS2, EIF4G1,
FPGS, DHPS, MYO15B, CFB, ZNF646, GAPDH, TBC1D2, RPS9, TRIM21, POMGNT1, ADAMTSL4, SUPT5H, S100A6
